# Arterial Occlusive Diseases

Organism: Rattus norvegicus
Source: Rat Genome Database disease ontology annotations
Further genes annotated only to more specific terms: 810
Evidence codes: IMP mutant phenotype; ISO sequence orthology

Pathological processes which result in the partial or complete obstruction of ARTERIES. They are characterized by greatly reduced or absence of blood flow through these vessels. They are also known as arterial insufficiency.

Genes annotated directly (19):
- Cfd (complement factor D): ISO PMID:22721676
- Fdxr (ferredoxin reductase): ISO PMID:22721676
- Gdf10 (growth differentiation factor 10): ISO PMID:22721676
- Gpc3 (glypican 3): ISO PMID:22721676
- Itgb3 (integrin subunit beta 3): IMP PMID:16793666
- Itln1 (intelectin 1): ISO PMID:22721676
- Lum (lumican): disease progression, ISO PMID:22721676
- Mir143 (microRNA 143): treatment, ISO PMID:28057086
- Mmp28 (matrix metallopeptidase 28): ISO PMID:22721676
- Mthfr (methylenetetrahydrofolate reductase): ISO PMID:10477457
- Nnmt (nicotinamide N-methyltransferase): disease progression, ISO PMID:22721676
- Plat (plasminogen activator, tissue type): ISO from CTD PMID:15557913
- Plau (plasminogen activator, urokinase): ISO from CTD PMID:15557913
- Ptgis (prostaglandin I2 synthase): exacerbates, ISO PMID:28108096
- Serpina3n (serpin family A member 3N): ISO from ClinVar PMID:1618300
- Serpina5 (serpin family A member 5): ISO PMID:22721676
- Tspan8 (tetraspanin 8): ISO PMID:22721676
- Txn1 (thioredoxin 1): ISO PMID:15694802
- Zc3h12a (zinc finger CCCH type containing 12A): ISO from CTD PMID:22196138

Identifier: DOID:9006474
Synonyms: arterial obstructive disease; arterial obstructive diseases; arterial occlusive disease
Parent terms: is a artery disease
Child terms with annotated genes: thromboangiitis obliterans (7); carotid stenosis (45); Moyamoya disease (11); mesenteric vascular occlusion (4); arteriosclerosis (789); renal artery obstruction (3); retinal artery occlusion (4); Fibromuscular Dysplasia (2); Pulmonary Artery Stenosis (14); small artery occlusion (1)
